Gene set: Congenital dyserythropoietic anemia type IV ORPHA:293825
Species: Homo sapiens
Database: Enrichr library Orphanet Augmented 2021
Set type: genes associated with a disease
Resource: http://www.orphadata.org/

Genes (101):
AC018755, ACRBP, ADGRE3, ADGRG3, AHSP, ALAS2, BTK, BTNL10P, C11orf21, C19orf38, C3orf86P, CA1, CAMP, CD33, CEACAM3, CEACAM4, CEBPE, CFP, CLC, CR1L, CXCR1, CXCR2, DEFA1, DEFA1B, DEFA3,
DEFA4, DOK3, DPEP2, EPB42, FAM117A, FAM78A, FBXO7, FCGR3B, FRAT1, FRAT2, FUT7, GATA1, GFI1B, GP9, GRAP2, GYPA, GYPB, HBA1, HBA2, HBBP1, HBD, HBG1, HBG2, HBM, HBQ1,
HBZ, HEMGN, ICAM3, ICAM4, IFIT1B, ITGA2B, KEL, KLF1, LGALS12, LILRA2, LILRP1, LY6G6F, LYL1, MCEMP1, MFSD2B, MPO, MS4A3, MYL4, NFE2, OR2W3, P2RX1, PADI4, PF4, PGLYRP1, PHOSPHO1,
PIM1, PPBP, PRAM1, PROK2, PRSS57, R3HDM4, RASGRP4, RETN, RHAG, RNASE2, RNASE3, SIGLEC5, SLC25A37, SLC4A1, SLFN14, SMIM1, SOFU1, SPTA1, TAL1, TESC, TREML2, TRIM10, TRIM58, TSPAN32, TUBB1,
WAS
